# conductive hearing loss

Organism: Mus musculus (genes given as human orthologs)
Source: Harmonizome dataset MPO Gene-Phenotype Associations
Set type: phenotype
Association: gene-phenotype associations from phenotyping studies of knockout mice
Measurement: association by various assays depending on phenotype

An abnormality of vibrational conductance of sound to the inner ear leading to impairment of sensory perception of sound. (Human Phenotype Ontology, HP_0000405)

Genes (12):
RPL38 TFAP2A TGIF1 DLX1 NOG SALL4 EMX2 POU3F4 EYA1 NAGLU SIX1 SALL1

Link: http://www.informatics.jax.org/searches/Phat.cgi?id=MP:0004739
